Organism: Homo sapiens
Source: Enrichr library DepMap CRISPR GeneDependency CellLines 2023
Set type: genes whose CRISPR knockout reduces the fitness of a cancer cell line
Resource: https://depmap.org/

Genes (806):
CXCL1, KIAA2013, C16orf90, FANCI, DLK1, FIS1, RAB24, GARIN4, HCN2, SETD2, NPM1, RNF214, ECH1, MUC20, BRPF1, MXRA7, AIFM1, PEAR1, DCDC2, PPCS, BTAF1, USP32, GCSH, USE1, KRT31,
P3H4, MZF1, SLC25A19, CYP27B1, SAFB2, TLX2, RAB6A, CDC42SE1, MRPS26, CTNNBIP1, HAPLN2, TBL1XR1, KHDRBS1, TCF7L2, ARRDC1, KRT8, KRTAP19-7, HLX, SCLY, H3C11, TIMMDC1, SINHCAF, EEF1AKMT3, CBX3, MRPL58,
EEIG1, MGAT4B, HDAC2, RERE, APC2, ZNF217, NAA38, SDHAF1, UBE2D4, CHTOP, H2AC7, RHOA, NDUFB4, NDUFA2, SREK1, TCF3, CRAMP1, RPSA, CUL2, TAX1BP3, TPSAB1, IL17C, MIF4GD, NPB, MLX,
RHOF, ACKR4, ZNF322, CKS2, BTRC, CDIN1, STRADB, CEND1, RPL15, EPS8L2, AGPAT2, UBE3D, BRD1, IBA57, HIPK4, CIRSR, YPEL1, RIC8A, H2AC8, TNNT2, LPCAT3, ASB6, KRTAP12-4, HNRNPA2B1, PIGH,
LSM14A, HSP90AA1, CDRT15, ARPC5, HAP1, CERK, RPL23A, ARHGAP27, NDUFAF3, RHD, SLC25A10, UBE2S, CRYGD, COQ2, SPATS1, ZWILCH, TXNRD1, ASCL1, C19orf25, PSMD9, RPL7L1, PITPNM1, FBP2, EEF1A1, CEP131,
CBX1, SUMO2, LCE3A, MAP10, ADAT3, CHTF8, HIGD2A, ZNF205, FANCA, CCDC87, SRSF9, ASB16, RABGEF1, POM121, IL9R, LCN8, VPS9D1, PPM1G, MAP1LC3C, TRIM50, DNAJB6, IREB2, MRPL12, NCMAP, FBXL6,
WFIKKN2, NIBAN1, KAT7, NFIB, CSK, MED24, MRPL28, NPL, IGFN1, NSMCE2, KDM5B, CYRIA, USB1, CENPO, ZMYND8, PPM1D, MRPL46, MTF1, KIF14, NGRN, DACH1, CDK13, LCE1F, IGLON5, CROCC,
RTTN, CHTF18, NPM3, PPP1R1A, FURIN, KDSR, SYNCRIP, MDM4, UBE2Z, ABHD17A, MROH6, LMOD1, GATC, KRTAP4-9, KCTD5, TFAP2B, KIFBP, CPOX, EBF3, TMEM92, FRAT2, MDM2, THAP5, EIF5AL1, FSCN1,
QRICH1, H3-3B, CCDC137, C8orf33, ISL1, MMP23B, AKR1B15, FASN, BAP1, ENAH, GTF2IRD1, VPS53, HSPA14, EED, STRC, NFE2L3, MRPS31, ARID4B, SLC16A6, ABRAXAS1, PLEKHM1, ESCO2, NDUFS7, MPHOSPH6, GPATCH2,
NDUFA1, GRAP, GCN1, GGT1, MIXL1, DNLZ, YIPF3, SEPSECS, HSBP1, ZNF511, RSRC2, YWHAZ, COX6B1, CYC1, TACC3, VEZF1, PTK2, ACER1, ELL2, BLM, EHMT1, FANCD2, GATAD2B, EHMT2, CPAMD8,
PGAP6, DPP7, SELENOO, BRCA2, RPIA, ELOF1, USP18, OTUD5, ACAP3, EXOC4, DAZAP1, RAB10, SCG5, FAAP100, CMC1, HNRNPF, SMG1, NMNAT1, MICB, TJAP1, LST1, RILP, MRM3, NDUFA8, DPY30,
QRSL1, CHAD, NDUFB1, FMN2, TSPAN32, RPS10, CD7, NDUFS1, GABARAP, MRM2, PCGF1, GLS, MTA2, MAPRE1, CDK10, RNF223, CTXN1, RSAD1, TEX22, SPRR1B, SKI, ZFPM1, ADAMTSL5, CCDC43, ACE,
PTGES2, CEP350, DNAJB12, ATRX, ZNF672, TAF6L, WARS2, NKX2-5, PTCD1, LBR, MRPL23, GATB, CITED4, PCM1, VPS52, ZNF706, LYPLA1, FDX1, PDCD6, PPY, SPAG5, GTSE1, SLC45A3, CA5A, PHF12,
SLC6A6, HAND2, DUXA, NDUFA6, TCF25, KRTAP17-1, KLF16, RGP1, HSD3B1, ST3GAL1, MRPL42, ARHGEF5, PSRC1, H2AC25, MRPS28, AMN, LIN54, SATB2, INS, RCC2, CIAO2A, CS, TTYH2, CIT, APRT,
EIF4H, PHOX2A, NDUFAF2, GATAD2A, RAD23A, TMEM216, MT1F, KAT6A, KRTCAP2, SVBP, RIDA, COA6, RSPH9, COASY, STAG2, SMS, TRIM28, KMT2D, TRMT1L, MYBL2, CTBP2, GLRX3, TRIM17, HNRNPR, BAZ1B,
VOPP1, ZACN, HSD17B10, FAR2, TNNI1, IGF1R, MRE11, NDUFA13, C18ORF21, PDCD6IP, BRIP1, COX18, MEAF6, TDG, ENHO, ZNF544, ZNF593, SLC52A2, YPEL3, PARP1, ENPP7, MRPL47, CEP290, COXFA4, EP300,
GATA2, AFF4, IRS2, ZBTB9, FBXL19, KEAP1, HCFC1R1, PBX2, BBLN, KLRC2, F13B, PIM1, SIVA1, RBM4B, MTIF2, ARL8A, TYMP, TOR4A, KCNJ9, CBY3, AURKAIP1, NME2, RNPEP, AGAP2, TOX4,
PDPR, RBM12, VPS54, UNK, RING1, COMT, RNF168, RPUSD4, LRP8, SCAND1, CCDC12, KLHDC8A, C1D, ARID5A, MAPKAPK2, CEP43, TYRO3, RPS2, CDK6, SLC25A38, ZNF628, GRIN2C, FAM185A, EZH2, CLDN6,
SLC16A5, HIC2, TRMT10C, EPN3, ARF1, TH, DOLK, TBC1D28, TUBD1, COX6C, METTL5, AQP12B, NFU1, LARP1, KRTAP10-5, TEDC1, SLC25A51, HID1, COA7, OTUB1, GNG4, MKRN1, MAD1L1, SSBP3, CNIH4,
ZFR, NDUFAF7, RPL35A, EEFSEC, SLC30A9, C17orf58, NAMPT, PARS2, FPGS, PHOX2B, FAM25A, MRPL51, RRN3, MYBPH, HSF1, TMEM127, FCGR1A, VTI1B, XRCC2, RBFA, MRPS18B, ATP2C1, MAFG, HNRNPA1L2, NDUFS3,
C1orf122, NDUFS2, PROX1, NFKBIE, H3C7, FOXO3B, RNF44, TEN1, LMTK1, GET4, TRIM47, CENPF, RPL36A, TCF4, RAC3, ADH5, MIIP, TADA3, WDR70, RABIF, ZNF320, LCE2C, HAPLN4, ACAD9, TSFM,
PYCR2, TUFM, KATNB1, PIGV, ATE1, GUSB, KRTAP10-9, ATP5MC2, ZNHIT1, KLHL30, KMT5B, FAM120A, BAHD1, MRPL44, P3H3, NAA35, LRRN2, SCNM1, ATXN2, ZBTB45, SDHB, ATP5ME, IL40, RPL6, RPL21,
C1QBP, SLC25A5, CEACAM6, NAV1, DMAC1, RALGAPA1, PTMS, VCF2, ARF6, MYO1G, POT1, INTS4, NASP, PIK3CA, KNTC1, SPINT1, DDX28, DPY19L2, DNAJC19, MAEA, NDUFB6, SUZ12, EDEM3, ATP23, TMEM63A,
GGTLC1, FBLIM1, DLST, EXOC2, SCARF1, GLIPR1L1, TCF12, LDLR, TRMT61A, GDF1, PRDM10, BOLA3, PYURF, CHCHD3, TRIM46, GPR25, NSUN5, CXXC1, TNFRSF8, MEIS2, NGLY1, PNKP, ELOA, IER3, POLQ,
VEZT, SLC31A1, PRCC, H4C4, CELA2A, MBD3, TRUB2, ERC1, KRTAP9-6, PC, TMC8, CD300C, SRPK1, YEATS2, MORF4L1, HDGFL2, MRPS25, CCDC106, ZNF692, LIMD2, PSTK, PIAS4, FARS2, HSPB7, TRIM52,
PIGY, NSMCE4A, ZMIZ1, FAM50A, RLIM, TP53I3, GLRX5, IGFLR1, SURF4, MED13, DRC8, NDUFB5, DVL1, GOLT1B, DICER1, KMT2B, NIPBL, NR2C2, BTBD17, DDX1, TARBP1, PLEKHJ1, RBM10, NUDT16L1, FNDC10,
YJEFN3, PCNX2, USP34, IPO5, WDTC1, TRNAU1AP, GPAT2, RHBDF1, LAGE3, MRPL16, RPL13A, UBE2O, SERF2, CIMIP2A, LACTB, ENTR1, SNRPD3, FES, CENPP, RMI2, ERCC6L, SNRPA, FERMT2, GRN, PDCD5,
LIAS, CHD7, SIGLEC11, PTBP1, LARP6, GPR37L1, UBR5, TUBE1, ADPRHL1, YTHDF2, EIF3L, CDS2, NDUFV1, NXT1, PDE12, DSTN, PRDX2, EIF3K, WDR26, SAMD4B, TEPSIN, ARL16, LDB1, ZFC3H1, RFWD3,
ZBTB12, SEPHS2, METTL15, ATP5MG, ETNK2, MYCN, CARS2, MRPL17, COX5B, DPM2, DPM3, USP17L10, RPS6KB1, HNRNPA0, TMEM44, MCRIP1, TOR2A, H4C1, KAT6B, MRGPRX3, PROB1, METTL17, LMNA, ALCAM, PIEZO1,
MED19, WAC, KRTAP21-1, NDUFAF4, PDE6G, SMAD6, SSX5, NDUFA9, MYT1, PRORP, BRWD1, GATA3, RAF1, ALOX5, TADA2B, LCN10, ZBTB18, PRPF39, CST4, CPNE7, SCNN1D, CASKIN2, NACA2, UBAP2L, LGALS9,
YWHAG, KRTAP5-3, ZNF367, DHX40, NKAPD1, CYB561, LSM12, CHRNG, COX11, HEXIM1, ARTN, EFNA3, GAB2, MRPS2, EXOC8, CTC1, LGALS3BP, C10orf95, LIG1, RCC1L, DBNDD1, PLK3, PPIP5K1, MSI2, MAPKAPK5,
MCMBP, HS1BP3, BTBD7, LCN6, RPRD1B, TSEN34, C16orf86, PALM, MAPK15, CYP2A13, ATP5MC1, OPN3, CHCHD10, ENDOG, TMEM273, SCRT1, STK3, TTC9B, KRAS, REXO2, PCDHB7, THRSP, TRIP13, ABHD11, DUSP22,
H2AC1, WDR36, CXCL2, UBC, CENPX, LCN15

Set: NB10
